OR13G1 (Homo sapiens): relations recorded in curated interaction databases

OR13G1 interacts with ACTBL2 (BioGRID) [PMID 33961781]; BEND6 (BioGRID) [PMID 33961781]; CCDC22 (BioGRID) [PMID 33961781]; CCDC93 (BioGRID) [PMID 33961781]; COMMD1 (BioGRID) [PMID 33961781]; COMMD10 (BioGRID) [PMID 33961781]; COMMD2 (BioGRID) [PMID 33961781]; COMMD3 (BioGRID) [PMID 33961781]; COMMD4 (BioGRID) [PMID 33961781]; COMMD5 (BioGRID) [PMID 33961781]; COMMD6 (BioGRID) [PMID 33961781]; COMMD7 (BioGRID) [PMID 33961781]; COMMD8 (BioGRID) [PMID 33961781]; COMMD9 (BioGRID) [PMID 33961781]; DENND10 (BioGRID) [PMID 33961781]; EEF1A2 (BioGRID) [PMID 33961781]; LTO1 (BioGRID) [PMID 33961781]; MED29 (BioGRID) [PMID 33961781]; SEMG1 (BioGRID) [PMID 33961781]; SEMG2 (BioGRID) [PMID 33961781]; VPS26C (BioGRID) [PMID 33961781]; VPS35L (BioGRID) [PMID 33961781].